microRNA set: GO0007179 transforming growth factor beta receptor signaling pathway
Species: Homo sapiens
Database: miEAA, miRWalk GO mature

microRNAs (195):
hsa-let-7a-3p, hsa-let-7a-5p, hsa-let-7b-5p, hsa-let-7c, hsa-let-7c-5p, hsa-let-7d-5p, hsa-let-7f-5p, hsa-let-7g-5p, hsa-miR-1-3p, hsa-miR-100-5p, hsa-miR-101-3p, hsa-miR-103a-3p, hsa-miR-106b-5p, hsa-miR-10a-5p, hsa-miR-10b-5p, hsa-miR-1180-3p, hsa-miR-122-5p, hsa-miR-1225-3p, hsa-miR-1226-3p, hsa-miR-1226-5p, hsa-miR-1236-3p, hsa-miR-124-3p, hsa-miR-125a-5p, hsa-miR-125b-5p, hsa-miR-126-3p,
hsa-miR-126-5p, hsa-miR-1260b, hsa-miR-128-3p, hsa-miR-1285-3p, hsa-miR-1287-5p, hsa-miR-1296-5p, hsa-miR-1301-3p, hsa-miR-130a-3p, hsa-miR-130b-3p, hsa-miR-130b-5p, hsa-miR-133a-3p, hsa-miR-133b, hsa-miR-135a-5p, hsa-miR-138-5p, hsa-miR-139-5p, hsa-miR-140-5p, hsa-miR-141-3p, hsa-miR-142-3p, hsa-miR-143-3p, hsa-miR-145-5p, hsa-miR-146a-5p, hsa-miR-146b-3p, hsa-miR-146b-5p, hsa-miR-148a-3p, hsa-miR-148b-3p,
hsa-miR-148b-5p, hsa-miR-149-3p, hsa-miR-149-5p, hsa-miR-150-5p, hsa-miR-155-5p, hsa-miR-15a-5p, hsa-miR-15b-5p, hsa-miR-16-5p, hsa-miR-17-3p, hsa-miR-17-5p, hsa-miR-181a-5p, hsa-miR-181b-5p, hsa-miR-181c-5p, hsa-miR-181d-5p, hsa-miR-182-5p, hsa-miR-185-5p, hsa-miR-186-5p, hsa-miR-188-5p, hsa-miR-18a-3p, hsa-miR-18a-5p, hsa-miR-192-5p, hsa-miR-193b-3p, hsa-miR-195-5p, hsa-miR-196a-5p, hsa-miR-197-3p,
hsa-miR-198, hsa-miR-199a-3p, hsa-miR-199a-5p, hsa-miR-19a-3p, hsa-miR-19b-3p, hsa-miR-200a-3p, hsa-miR-200b-3p, hsa-miR-200c-3p, hsa-miR-203a-3p, hsa-miR-204-5p, hsa-miR-205-5p, hsa-miR-20a-5p, hsa-miR-20b-5p, hsa-miR-21-5p, hsa-miR-2110, hsa-miR-214-3p, hsa-miR-215-5p, hsa-miR-216a-5p, hsa-miR-217-5p, hsa-miR-218-5p, hsa-miR-22-3p, hsa-miR-221-3p, hsa-miR-222-3p, hsa-miR-223-3p, hsa-miR-224-5p,
hsa-miR-23a-3p, hsa-miR-23b-3p, hsa-miR-24-3p, hsa-miR-25-3p, hsa-miR-26a-5p, hsa-miR-26b-5p, hsa-miR-27a-3p, hsa-miR-27b-3p, hsa-miR-296-3p, hsa-miR-29a-3p, hsa-miR-29b-3p, hsa-miR-29c-3p, hsa-miR-301a-3p, hsa-miR-302a-3p, hsa-miR-302b-3p, hsa-miR-302d-3p, hsa-miR-30a-5p, hsa-miR-30b-5p, hsa-miR-30c-5p, hsa-miR-30d-5p, hsa-mir-31, hsa-miR-31-3p, hsa-miR-31-5p, hsa-miR-320a-3p, hsa-miR-320b,
hsa-miR-320c, hsa-miR-324-3p, hsa-miR-324-5p, hsa-miR-330-3p, hsa-miR-330-5p, hsa-miR-335-5p, hsa-miR-339-5p, hsa-miR-340-5p, hsa-miR-342-3p, hsa-miR-34a-5p, hsa-miR-34b-3p, hsa-miR-34b-5p, hsa-miR-34c-5p, hsa-miR-372-3p, hsa-miR-373-3p, hsa-miR-374b-5p, hsa-miR-375-3p, hsa-miR-377-3p, hsa-miR-378a-3p, hsa-miR-380-5p, hsa-miR-423-3p, hsa-miR-423-5p, hsa-miR-424-5p, hsa-miR-429, hsa-miR-449a,
hsa-miR-449b-5p, hsa-miR-449c-5p, hsa-miR-451a, hsa-miR-454-3p, hsa-miR-455-3p, hsa-miR-483-3p, hsa-miR-484, hsa-miR-485-5p, hsa-miR-504-5p, hsa-miR-505-3p, hsa-miR-505-5p, hsa-miR-520h, hsa-miR-590-3p, hsa-miR-590-5p, hsa-miR-595, hsa-miR-605-5p, hsa-miR-608, hsa-miR-612, hsa-miR-615-3p, hsa-miR-625-5p, hsa-miR-628-3p, hsa-miR-633, hsa-miR-652-3p, hsa-miR-663a, hsa-miR-671-5p,
hsa-miR-7-5p, hsa-miR-744-5p, hsa-miR-760, hsa-miR-766-3p, hsa-miR-769-3p, hsa-miR-769-5p, hsa-miR-874-3p, hsa-miR-877-3p, hsa-miR-877-5p, hsa-miR-9-5p, hsa-miR-92a-1-5p, hsa-miR-92a-3p, hsa-miR-92b-3p, hsa-miR-93-3p, hsa-miR-93-5p, hsa-miR-935, hsa-miR-940, hsa-miR-98-5p, hsa-miR-99a-5p, hsa-miR-99b-5p
